ASCL4 (achaete-scute family bHLH transcription factor 4)
Homo sapiens, ChEA3 tissue library, hematopoietic

Content: genes co-expressed with the factor in samples of this tissue

Co-expressed genes (300):
CTC-471J1.10, AC130360.7, RP11-641C17.4, DAP3P2, RP11-98P2.1, RP11-178H8.3, AJ239318.1, SLC7A15P, AC004866.3, RP11-275O4.4, RP11-424E7.6, DUX4L21, AC009477.7, RP1-53C18.3, RP11-1042B17.4, AC074375.1, RP11-747H12.1, AC007312.3, SSTR5, RP11-289K10.1, NPVF, AC002075.3, RP11-521A24.1, ATP6V1G3, OR8F1P,
GAREM1, SSU72P1, DNAJC5G, OR4C49P, ACSS3, USP9YP23, AP1S2P1, IFNA17, MARK2P6, RNF11P2, RBBP8NL, RP11-15J23.1, GJA10, RP11-457P14.6, LA16C-349E11.1, FAM166AP7, RP11-34H11.6, RP11-375N9.2, CHAT, DEFA5, KRTAP12-3, RP11-1H8.4, CYCSP22, AC139103.1, RP11-348M3.6,
CCL20, SPANXN2, ARL5AP2, NLRP4, OR2H5P, CBLN4, RP11-736K12.1, FXYD4, OR2T5, MAS1L, SPMAP2L, RP11-349G13.2, SUPT4H1P2, OR10A6, TMPOP1, VHLL, GRIA3, RP11-31A23.1, CRB3P1, RP11-72M10.5, BASP1P1, OR8J1, AC004062.2, RP11-448N11.3, PSMA6P3,
AC063979.1, MTND4LP11, TRAPPC13P1, C20orf173, OR2A5, MTATP6P21, RPL26P20, RP11-231I13.2, CAPNS1P1, RP11-76N22.1, RP11-351I21.7, SIGLEC30P, AC084121.14, RP11-323C15.1, OR5D15P, RP1-223D17.1, RP4-813F11.3, MOB1AP1, KB-1582A10.2, RP11-421H10.2, SOD3, AC092162.2, IGLJ4, ALDH7A1P2, OR8K4P,
C1QL1P1, NTRK2, IFNA22P, LIMS4, CTD-2314B22.2, AC099799.1, OR4T1P, RP11-232D9.2, TRAJ6, DNAJC19P8, RP11-496I2.7, RP6-24A23.6, CTD-2545G14.2, RP11-476I15.5, COPS8P3, CTB-25J19.1, HMGB1P25, CTD-2315A10.2, ATG3P1, VDAC1P13, RP13-13A3.1, DPPA2P2, PPFIA2, COX5BP3, AC108032.1,
LRRC52, AC096664.2, RP11-322A17.3, RP13-266I11.1, YAP1, IGHV3-57, OR10T2, RP11-166N6.1, RPSAP51, LIMS3, CTD-2026G22.1, RP11-490P13.2, AC109344.1, RPL12P22, RARRES2P6, CH507-254M2.4, RP11-738O11.9, RP11-87O11.1, RP11-179H18.8, RP11-374M1.9, AE000660.4, OR5M8, P2RY10BP, RP11-94P11.3, OR4D7P,
NF1P3, SSU72L6, RP11-554D14.4, OR5W2, OR2T11, CDY5P, CDY9P, RP11-113D6.3, SNX18P24, RP11-212P7.1, SLC20A1P3, RP11-316M21.9, SLC25A6P4, OR10Y1P, RP11-241M13.2, CTD-2571E19.3, CTC-457E21.4, FAM9A, PTGER4P3, MMP10, EFL1P2, HMGN1P6, AC136616.1, RP11-472E5.3, MAGEB3,
RP11-363E6.1, TLE2, OR4A17P, TRIM51CP, IL2, GULOP, AC110754.3, HHAT, RP11-728L1.1, DSCAML1, TMEM50B, RP11-571I18.2, CFHR5, ACTR3P2, SOCS5P1, LTO1P1, CBX1P3, TPMTP4, RP3-419C19.3, CTD-2233C11.3, SCDP1, ASS1P10, GOLGA8DP, SERPINA11, GAPDHP55,
RP11-136I13.1, AC007742.3, ELOCP26, KRT78, BARHL2, RP11-307O1.1, CHCHD2P4, CALHM5, CP, FOXD4L6, RTP3, EPS8L3, CARD18, RP11-182E14.1, ZBTB8B, RP11-588L15.1, ZIC4, PGAM1P1, RPS17P11, RP11-794P6.2, SLC26A5, VDAC1P8, UPP2, GFM1, OR1X5P,
SH3GL2, PACRGL, GLTPP1, MTND4P28, GPR151, RPL7L1P10, CBX1, RP11-89A16.1, RP11-395C17.1, RP5-890O15.3, CFAP90, CTC-325H20.7, PTPRE, NOX4, DNAH6, BCAR1, HMGCL, SSR1P1, RP11-55C6.1, MTND4LP26, AC007562.1, HAUS6P3, ZNF321P, RP11-755J8.1, NBPF7P,
RP4-631H13.6, RP11-386M24.1, C5orf47, RP11-364B14.3, RPL5P5, MTCYBP24, ANKRD33, CPXM2, FRAS1, GOT1L1, RP3-407E4.2, RP11-612J15.3, SPTLC1P3, RP11-41L14.1, PAQR5, OR4K16P, GSTM3P2, NANOGP2, RP1-188K17.2, MROH3P, GSTT1, RP11-133L14.2, NUTM2HP, AC073069.2, OR6N1,
DNAH9, NPBWR1, NLRP9P1, RPS26P4, USP17L14P, CTD-3187F8.7, SLC6A5, CTD-2311A18.1, SLC22A25, NNAT, APLP1, HNRNPCP8, MTUS2, HYAL6P, RP4-730D4.1, RP11-321E2.9, RP13-461N9.2, ACOX2, MTATP6P16, RNF128, SRP72P1, RP11-744K17.3, CTC-429C10.7, SLC2A7, ACTBP12
